microRNA set: PTPN13
Species: Homo sapiens
Database: miEAA, miRTarBase mature

microRNAs (6):
hsa-miR-331-3p hsa-miR-194-5p hsa-miR-26a-5p hsa-miR-186-5p hsa-miR-92a-3p hsa-miR-200c-3p
